Ski complex
Mus musculus, Gene Ontology annotations

A protein complex that regulates RNA degradation by the exosome complex. In Saccharomyces the complex has a heterotetrameric stoichiometry consisting of one copy each of Ski2p and Ski3 and two copies of Ski8p.

Identifier: GO:0055087
Parent terms: is a protein-containing complex; part of cytoplasm
Aspect: cellular component
Evidence codes: IBA biological aspect of ancestor; IEA electronic annotation; ISO sequence orthology; ISS sequence or structural similarity

Genes annotated directly (3):
- Skic2 (SKI2 subunit of superkiller complex): part of, ISS; IBA; IEA; ISO
- Skic3 (SKI3 subunit of superkiller complex): part of, IEA; ISS; IBA; ISO
- Skic8 (SKI8 subunit of superkiller complex): part of, ISS; IEA; ISO
